# meiotic mismatch repair

Organism: Saccharomyces cerevisiae S288C
Source: Gene Ontology annotations
Aspect: biological process
Evidence codes: IDA direct assay; IEA electronic annotation; IGI genetic interaction; IMP mutant phenotype; NAS non-traceable author statement

A system for the identification and correction of base-base mismatches, small insertion-deletion loops, and regions of heterology that are present in duplex DNA formed with strands from two recombining molecules. Correction of the mismatch can result in non-Mendelian segregation of alleles following meiosis.

Genes annotated directly (10):
- PMS1 (ATP-binding mismatch repair protein): involved in, IMP PMID:16702432; IDA PMID:2617054; IEA
- RAD10 (DNA repair protein RAD10): involved in, IMP PMID:11514439
- MLH3 (mismatch repair protein MLH3): involved in, IMP PMID:23316435; NAS PMID:23316435
- MLH2 (mismatch repair protein MLH2): involved in, NAS PMID:15467363
- RAD1 (ssDNA endodeoxyribonuclease RAD1): involved in, IMP PMID:11514439
- MSH2 (mismatch repair ATPase MSH2): involved in, IMP PMID:1334021; IMP PMID:16702432; IMP PMID:8056309
- POL30 (proliferating cell nuclear antigen): involved in, IGI with MSH2 PMID:18245822; IMP PMID:18245822
- MLH1 (mismatch repair ATPase MLH1): involved in, NAS PMID:15467363; IMP PMID:16702432; IMP PMID:23316435; NAS PMID:23316435; 1 more
- MSH3 (mismatch repair protein MSH3): involved in, IMP PMID:16702432
- MSH6 (mismatch repair ATPase MSH6): involved in, IMP PMID:16702432

Complexes and other annotated entities (3):
- MutLalpha endonuclease complex: involved in, IDA PMID:2617054
- MLH1-MLH3 endonuclease complex: involved in, NAS PMID:23316435
- MutLbeta endonuclease complex: involved in, NAS PMID:15467363

Identifier: GO:0000710
Parent terms: is a mismatch repair; is a meiosis I cell cycle process
Child terms with annotated genes: meiotic mismatch repair involved in reciprocal meiotic recombination (1)
